Organism: Rattus norvegicus
Source: Gene Ontology annotations
Aspect: biological process
Evidence codes: IEA electronic annotation; IMP mutant phenotype; ISO sequence orthology

Genes annotated directly (5):
- Srf (serum response factor): acts upstream of or within, ISO
- Fgfr1 (Fibroblast growth factor receptor 1): involved in, IMP PMID:20083104
- Slit1 (slit guidance ligand 1): acts upstream of or within, ISO
- Lrrk2 (leucine-rich repeat kinase 2): involved in, IEA; ISO
- Ogdh (oxoglutarate dehydrogenase): involved in, IEA; ISO

Further genes annotated to more specific terms (4):
Slit2, Arx, Rac1, Robo1

GO term: tangential migration from the subventricular zone to the olfactory bulb
The migration of cells in the telencephalon from the subventricular zone to the olfactory bulb in which cells move orthogonally to the direction of radial migration and do not use radial glial cell processes as substrates for migration.
Identifier: GO:0022028
Synonyms: rostral migratory stream migration
Parent terms: is a telencephalon cell migration; part of olfactory bulb development
Child terms with annotated genes: postnatal olfactory bulb interneuron migration (3); embryonic olfactory bulb interneuron precursor migration (2)
